Compounds and their targets, DGIdb
Organism: Homo sapiens

POLY ICLC: TLR3 (TTD)
BEVASIRANIB SODIUM: TLR3 (activator; ChEMBL)
BEVASIRANIB: TLR3 (activator; ChEMBL); VEGFA (TdgClinicalTrial)
RINTATOLIMOD: TLR3 (agonist; ChEMBL, TTD)
POLY(I:C): TLR3 (agonist; GuideToPharmacology)
PERTUSSIS VACCINE: TLR4 (PharmGKB)
PARIDIPRUBART: TLR4 (TTD)
CRX-675: TLR4 (TTD)
MPL-containing Pollinex allergy desensitization vaccine: TLR4 (TTD)
G100: TLR4 (TTD)
ERITORAN: TLR4 (TTD, TdgClinicalTrial)
LPS: TLR4 (agonist; GuideToPharmacology)
CRX-555: TLR4 (agonist; GuideToPharmacology)
GSK1795091: TLR4 (agonist; GuideToPharmacology, TTD)
ERITORAN TETRASODIUM: TLR4 (inhibitor; ChEMBL); LY96 (inhibitor; ChEMBL)
RESATORVID: TLR4 (inhibitor; ChEMBL, GuideToPharmacology, TTD, TdgClinicalTrial)
ENTOLIMOD: TLR5 (agonist; ChEMBL, TTD)
FLAGELLIN: TLR5 (agonist; GuideToPharmacology)
TLR7 AGONIST 852A: TLR7 (TTD)
ISATORIBINE: TLR7 (TTD)
GURETOLIMOD: TLR7 (TTD)
852: TLR7 (TTD)
PEG-CONJUGATED TLR7/8 AGONIST NKTR-262: TLR7 (TTD); TLR8 (TTD)
IM0-8400: TLR7 (TTD); TLR8 (TTD); TLR9 (TTD)
DV-1179: TLR7 (TTD); TLR9 (TTD)
RG-7795: TLR7 (TTD, TdgClinicalTrial)
CPG 52364: TLR7 (TTD, TdgClinicalTrial); TLR8 (TTD, TdgClinicalTrial); TLR9 (TTD, TdgClinicalTrial)
IMO-3100: TLR7 (TTD, TdgClinicalTrial); TLR9 (TTD, TdgClinicalTrial)
DV1179: TLR7 (TdgClinicalTrial); TLR9 (TdgClinicalTrial)
VESATOLIMOD: TLR7 (activator; ChEMBL, TTD)
GSK-2245035: TLR7 (agonist; ChEMBL)
CPG-52852: TLR7 (agonist; ChEMBL)
IMIQUIMOD: TLR7 (agonist; ChEMBL, GuideToPharmacology, PharmGKB, TEND, TTD, TdgClinicalTrial); IFNA1 (NCI); GMNN (DTC)
TELRATOLIMOD: TLR7 (agonist; ChEMBL, TTD); TLR8 (agonist; ChEMBL, TTD)
AZD-8848: TLR7 (agonist; ChEMBL, TTD, TdgClinicalTrial)
852A: TLR7 (agonist; GuideToPharmacology)
COMPOUND 27 [WO2019226977A1]: TLR7 (agonist; GuideToPharmacology)
GSK2245035: TLR7 (agonist; GuideToPharmacology, TTD)
LOXORIBINE: TLR7 (agonist; GuideToPharmacology, TTD)
BAZLITORAN: TLR7 (inhibitor; ChEMBL); TLR8 (inhibitor; ChEMBL); TLR9 (inhibitor; ChEMBL)
